GO term: RNA polymerase III assembly
Species: Bos taurus
Database: Gene Ontology annotations
Description: The aggregation, arrangement and bonding together of a set of components to form the eukaryotic RNA polymerase III complex.
Identifier: GO:1990115
Synonyms: DNA-directed RNA polymerase III complex assembly; RNA Polymerase III complex assembly
Parent terms: is a protein-containing complex assembly
Aspect: biological process
Evidence codes: IBA biological aspect of ancestor

Genes annotated directly (1):
- PFDN5 (prefoldin subunit 5): involved in, IBA
